# MEIS1 (Meis homeobox 1)

Organism: Homo sapiens
Source: ChEA3 tissue library, cervix
Content: genes co-expressed with the factor in samples of this tissue

Co-expressed genes (300):
KLF17P2, PLA2R1, PIWIL4, P3H3, ZCCHC24, RUNX1T1, DIP2C, PTPRD, TSPAN11, TMEM200C, ATP8B2, TRO, SHC3, KCNMA1, DCHS1, ANKRD35, TRHDE, ERMAP, ARHGEF25, TMEM98, PEG3, CCDC80, PGM5, ADGRL3, LOXL1,
MRGPRF, NFATC4, BACE1, PDGFRB, SASH1, CYP2U1, FGF10, NREP, RASL12, CTTNBP2, TUBA1A, ZEB1, SLC5A9, AXIN2, SNCAIP, TMEM132B, KDR, FOXN3, PLN, NRP1, STON1-GTF2A1L, GTF2IRD2B, C1QTNF7, LARGE1, IRS4,
BOC, TBC1D2B, RP11-566K19.5, ZNF135, PPFIA2, HPSE2, PRUNE2, SYT9, ZNF532, AASS, SALL1, LSAMP, CCDC85A, SCN2A, CNTN4, NR2F1, SEMA5A, RARB, RP3-393P12.1, NBPF14, CACNA1H, FLNC, TMEM26, SGCD, GOLM2,
ARMCX4, LCNL1, FMOD, ESR1, SERTM2, LRRC32, KCNJ8, SFRP4, MAPK10, RASGRF2, RP11-578F21.10, PDZRN3, JAZF1, ABCA9, EPHB6, ADGRL2, LAMA2, LRFN5, CADPS2, ADCY4, AC011043.1, CACNA1C, STARD13, DPYSL3, DPT,
KDM4A, RMDN2, HHIPL1, SV2A, ZFTA, FRZB, GPR162, FBH1, PABPC5, MYLK, IRAG1, GPRASP1, SSC5D, ADAM12, GRIA3, APBB1, VSTM4, CYS1, ZNF423, DPY19L2, MMP16, ADGRA2, HAND2, FMN2, TGFB3,
AMOT, AC240274.1, NBPF3, GSN, AF001550.9, NDN, RP11-815J4.6, RP11-632K20.2, MICAL1, KALRN, GASK1A, ITGBL1, IL17B, RASA4, PCDHGA4, XPNPEP2, WASHC2A, LTBP2, MAP6, SMO, CACHD1, MEGF10, PODN, TRPC4, MAP1A,
NYNRIN, APBA1, XYLT1, FAM228A, FAIM2, DAAM2, HYDIN2, HSPB6, GPRASP2, WIPF1, GOLGA8VP, THBS3, SCN3A, NXF4, ANO3, AMD1P1, PCDHB5, NFIX, ARMCX3, LEFTY2, SULF1, CACNA1G, PNMA8B, DCAF12L2, CTD-2331H12.5,
NBPF10, HOXA10, RNF144A, DDIT4L, ZNF300P1, ZNF454, CD248, LDB2, PRLR, TSHZ1, RPS6KA2, THY1, RSPO1, SYNDIG1, ISLR, GLI3, ADAM33, ITGA11, TPM1, GPRC5B, THSD7A, SH3PXD2B, PCDHGA2, GTF2IP1, GOLGA6L5P,
BTNL2, MTURN, ZNF32, CNIH3, AC010091.1, PCBP3, WT1, BNC2, CBR3, MAP1B, JCAD, SALL2, SLC1A7, TTC3P1, AGTR1, TTLL1, IL6ST, COL8A1, PCDHB4, TSPAN9, NR2F2, AC006116.20, CHL1, C3orf80, CCNG2P1,
ABLIM3, SCN9A, PRR16, ROBO2, MAPK8IP1, ACSS3, TAFA5, SLC4A4, PLXNA4, RARRES2, SULF2, NCAM1, GASK1B, SETBP1, PLCXD3, SLC24A3, NDNF, PLPP4, DAB1, CPEB2, CDH11, METTL24, TEK, LAMA4, CHSY3,
YPEL2, TMEM132D, BDKRB2, RAI2, HSD17B6, UPP2, ASAP3, COX7A1, NBPF12, ZIM2, FGF7, TMEM204, DTX3, CPXM1, SNAP91, MYL3, PARVA, IQSEC3, EFEMP2, CAPN6, MRPS6, NPPA, NRP2, RP11-248C1.3, OR2A9P,
SSPN, MEIS2, EPHA5, PIP4P2, SYNPO2, TM6SF2, TRPA1, ACE, UBE2Q2, SERPING1, RP4-631H13.6, SEMA6A, JAM2, GNB5, APOA1, IDS, GPC6, GAS1, RP11-136C24.3, NPR2, CLIC4, LARP6, ARMH4, IFT38, LGR5
